hydrophthalmos
Mus musculus, Rat Genome Database disease ontology annotations

A primary congenital glaucoma characterized by early onset glaucoma in one or both eyes with elevated intraocular pressure and increased corneal diameter and has symptom early vision loss, increased corneal diameter, and increased corneal thickness. Hydrophthalmus is caused by congenital defects of the trabecular meshwork and anterior chamber angle that block aqueous outflow and raises intraocular pressure, leading to optic nerve atrophy and early vision loss.

Identifier: DOID:11212
Parent terms: is a primary congenital glaucoma; is a open-angle glaucoma; is a Infant, Newborn, Diseases; is a Eye Abnormalities
Child terms with annotated genes: buphthalmos (5)
Evidence codes: IMP mutant phenotype; ISO sequence orthology

Genes annotated directly (3):
- Cyp1b1 (cytochrome P450, family 1, subfamily b, polypeptide 1): ISO PMID:9097971
- Kdr (kinase insert domain protein receptor): IMP PMID:22426483
- Flt1 (FMS-like tyrosine kinase 1): IMP PMID:22426483

Further genes annotated to more specific terms (4):
Ltbp2 Tyr Foxc1 Frem2
